follicle-stimulating hormone receptor activity
Homo sapiens, Gene Ontology annotations

Combining with follicle-stimulating hormone to initiate a change in cell activity.

Identifier: GO:0004963
Synonyms: follicle stimulating hormone receptor activity; FSH receptor activity
Parent terms: is a protein-hormone receptor activity
Aspect: molecular function
Evidence codes: IBA biological aspect of ancestor; IDA direct assay; IEA electronic annotation; IMP mutant phenotype; NAS non-traceable author statement; TAS traceable author statement

Genes annotated directly (1):
- FSHR (follicle stimulating hormone receptor): enables, IMP PMID:11847099; IDA PMID:24692546; TAS (occurs in plasma membrane; directly positively regulates G protein activity) PMID:27889227; IEA; 1 more

Complexes and other annotated entities (1):
- Follicle Stimulating Hormone, type 1 receptor complex: enables, NAS PMID:15662415
